# conjunctival squamous cell carcinoma

Organism: Rattus norvegicus
Source: Alliance of Genome Resources disease annotations
Evidence codes: IEA electronic annotation

A conjunctival cancer characterized by abnormal growth of dysplastic squamous epithelial cells on the surface of the eye that arises from the conjunctiva that has infiltrated beyond the confines of the epithelial basement membrane.

Associated genes (1):
- Adam3 (ADAM metallopeptidase domain 3A): implicated via orthology, IEA based on ADAM3A (Hsa)

Identifier: DOID:1748
Synonyms: conjunctival epidermoid carcinoma; invasive squamous cell carcinoma of the conjunctiva; ocular surface squamous neoplasia; squamous cell carcinoma of conjunctiva
Parent terms: is a squamous cell carcinoma; is a conjunctival cancer
